# larval feeding behavior

Organism: Danio rerio
Source: Gene Ontology annotations
Aspect: biological process
Evidence codes: IEA electronic annotation; IGI genetic interaction

Feeding behavior in a larval (immature) organism.

Genes annotated directly (2):
- keap1a (kelch like ECH associated protein 1a): acts upstream of or within, IGI with ZFIN:ZDB-GENO-240611-17 PMID:36934645; IGI with ZFIN:ZDB-GENO-240611-18 PMID:36934645; IGI with ZFIN:ZDB-GENO-240611-4 PMID:36934645 | involved in, IEA
- keap1b (kelch like ECH associated protein 1b): acts upstream of or within, IGI with ZFIN:ZDB-GENO-240611-17 PMID:36934645; IGI with ZFIN:ZDB-GENO-240611-18 PMID:36934645; IGI with ZFIN:ZDB-GENO-240611-4 PMID:36934645 | involved in, IEA

Identifier: GO:0030536
Synonyms: larval feeding behaviour
Parent terms: is a feeding behavior; is a larval behavior
